GO term: serotonin-gated monoatomic cation channel activity
Species: Mus musculus
Database: Gene Ontology annotations
Description: Enables the transmembrane transfer of a cation by a channel that opens when serotonin has been bound by the channel complex or one of its constituent parts.
Identifier: GO:0022850
Synonyms: serotonin-activated cation-selective channel activity; serotonin-gated monoatomic cation-selective channel activity
Parent terms: is a transmitter-gated monoatomic ion channel activity; is a ligand-gated monoatomic cation channel activity; is a serotonin receptor activity
Aspect: molecular function
Evidence codes: IBA biological aspect of ancestor; IDA direct assay; IEA electronic annotation; ISO sequence orthology

Genes annotated directly (2):
- Htr3a (5-hydroxytryptamine (serotonin) receptor 3A): enables, IBA; ISO; IEA; ISO PMID:7565620
- Htr3b (5-hydroxytryptamine (serotonin) receptor 3B): enables, IDA PMID:10854267; IBA; ISO; IEA

Complexes and other annotated entities (1):
- 5-hydroxytryptamine-3A receptor complex: enables, IDA PMID:38177669
